Moyamoya disease with early-onset achalasia
Homo sapiens, GenCC gene-disease validity submissions

Identifier: MONDO:0014331

Genes (1):
- GUCY1A1 (guanylate cyclase 1 soluble subunit alpha 1): strong (autosomal recessive, Genomics England PanelApp); supportive (autosomal recessive, Orphanet) PMID:24581742; strong (autosomal recessive, PanelApp Australia) PMID:24581742 PMID:26777256
